Organism: Saccharomyces cerevisiae S288C
Source: Gene Ontology annotations
Aspect: molecular function
Evidence codes: IBA biological aspect of ancestor; IEA electronic annotation; ISS sequence or structural similarity; RCA reviewed computational analysis; TAS traceable author statement

Genes annotated directly (5):
- YAR075W: enables, IEA
- IMD1: enables, IEA; ISS
- IMD3: enables, TAS PMID:11441018; IEA; IBA; RCA (part of purine nucleotide biosynthetic process; occurs in cytosol; has input water; has input NAD(1-); has input IMP(2-)); 3 more
- IMD4: enables, IEA; IBA; RCA (part of purine nucleotide biosynthetic process; occurs in cytosol; has input water; has input NAD(1-); has input IMP(2-)); RCA (part of nucleotide biosynthetic process; occurs in cytosol; has input water; has input NAD(1-); has input IMP(2-)); 2 more
- IMD2: enables, TAS PMID:11441018; IEA; IBA; RCA (part of purine nucleotide biosynthetic process; occurs in cytosol; has input water; has input NAD(1-); has input IMP(2-)); 3 more

GO term: IMP dehydrogenase activity
Catalysis of the reaction: inosine 5'-phosphate + NAD+ + H2O = xanthosine 5'-phosphate + NADH + H+.
Identifier: GO:0003938
Parent terms: is a oxidoreductase activity, acting on the CH-OH group of donors, NAD or NADP as acceptor
